Compound: Kinome_464
Species: Homo sapiens
Database: DSigDB
Evidence: kinase inhibitor profiling, Roche panel

Targets (6):
- FLT3 (fms related receptor tyrosine kinase 3): Ki 0.794328 nM
- FLT4 (fms related receptor tyrosine kinase 4): Ki 1.0 nM
- KDR (kinase insert domain receptor): Ki 7.94328 nM
- KIT (KIT proto-oncogene, receptor tyrosine kinase): Ki 1.0 nM
- FLT1 (fms related receptor tyrosine kinase 1): Ki 0.251189 nM
- CSF1R (colony stimulating factor 1 receptor): Ki 1.25893 nM
